Disease: retinitis pigmentosa 23
Species: Mus musculus
Database: Alliance of Genome Resources disease annotations
Description: A retinitis pigmentosa that has material basis in mutation in the OFD1 gene on chromosome Xp22.
Identifier: DOID:0110412
Synonyms: RP23
Parent terms: is a X-linked recessive disease; is a retinitis pigmentosa
Evidence codes: IEA electronic annotation

Associated genes (1):
- Ofd1 (OFD1, centriole and centriolar satellite protein): implicated via orthology, IEA based on OFD1 (Hsa)
